Organism: Xenopus laevis
Source: Alliance of Genome Resources disease annotations
Evidence codes: IEA electronic annotation

Associated genes (1):
- trappc9.L (trafficking protein particle complex subunit 9 L homeolog): implicated via orthology, IEA based on TRAPPC9 (Hsa)

Disease: autosomal recessive intellectual developmental disorder 13
An autosomal recessive intellectual developmental disorder that has material basis in homozygous mutation in the TRAPPC9 gene on chromosome 8q24.
Identifier: DOID:0081098
Synonyms: intellectual disability, autosomal recessive 13; INTELLECTUAL DISABILITY-OBESITY-BRAIN MALFORMATIONS-FACIAL DYSMORPHISM SYNDROME; mental retardation, autosomal recessive 13; MRT13; TRAPPC9-RELATED CONDITION; TRAPPC9-RELATED DISORDERS
Parent terms: is a autosomal recessive intellectual developmental disorder
